NTRK3 (Homo sapiens): relations recorded in MSigDB transcription factor motif sets

NTRK3 has its expression controlled by AHR; CREB1; DDIT3; EGR4; ELF2; FOXC1; FOXF2; FOXJ1; FOXO1; FOXO3; FOXO4; GATA1; HMGA1; MAZ; MYOD1; NF1; NFE2L1; NR1H4; PAX4; POU2F1; RREB1; SMAD3; SMAD4; SP1; SPZ1.
NTRK3 has its expression controlled by SREBF1; STAT1; TCF3; TFCP2; TP53; VDR; YY1; ZEB1.